microRNA set: GO0035235 ionotropic glutamate receptor signaling pathway
Species: Rattus norvegicus
Database: miEAA, miRWalk GO mature

microRNAs (2):
- rno-miR-132-3p
- rno-miR-181a-5p
